# SB-236687

Organism: Homo sapiens
Source: Probes & Drugs

Targets (12):
- MAPKAPK2 (MAPK activated protein kinase 2): inhibitor
- CSNK1A1 (casein kinase 1 alpha 1): inhibitor; biochemical pActivity 6.47
- MAPK10 (mitogen-activated protein kinase 10): inhibitor; biochemical pActivity 7.1
- RIPK3 (receptor interacting serine/threonine kinase 3): inhibitor; biochemical pActivity 5.88
- CSNK1E (casein kinase 1 epsilon): inhibitor; biochemical pActivity 7.18
- RIPK2 (receptor interacting serine/threonine kinase 2): inhibitor; biochemical pActivity 6.71
- NLK (nemo like kinase): inhibitor; biochemical pActivity 6.9
- MAPK9 (mitogen-activated protein kinase 9): inhibitor; biochemical pActivity 6.95
- CSNK1D (casein kinase 1 delta): inhibitor; biochemical pActivity 7.52
- MAPK8 (mitogen-activated protein kinase 8): inhibitor; biochemical pActivity 5.97
- MAPK11 (mitogen-activated protein kinase 11): inhibitor; biochemical pActivity 6.91
- MAPK14 (mitogen-activated protein kinase 14): inhibitor; biochemical pActivity 8.16
